Organism: Homo sapiens
Source: miEAA, NPInter mature

microRNAs (13):
- hsa-miR-103a-2-5p
- hsa-miR-1283
- hsa-miR-29a-3p
- hsa-miR-3168
- hsa-miR-378a-3p
- hsa-miR-4277
- hsa-miR-491-3p
- hsa-miR-539-5p
- hsa-miR-548a-3p
- hsa-miR-548e-3p
- hsa-miR-548f-3p
- hsa-miR-548x-3p
- hsa-miR-616-3p

microRNA set: CPPED1
